GO term: mRNA export from nucleus
Species: Candida albicans SC5314
Database: Gene Ontology annotations
Description: The directed movement of mRNA from the nucleus to the cytoplasm.
Identifier: GO:0006406
Synonyms: mRNA export from cell nucleus; mRNA export out of nucleus; mRNA transport from nucleus to cytoplasm; mRNA-nucleus export
Parent terms: is a RNA export from nucleus; is a mRNA transport; part of gene expression
Child terms with annotated genes: poly(A)+ mRNA export from nucleus (24); mRNA export from nucleus in response to heat stress (1)
Aspect: biological process
Evidence codes: IBA biological aspect of ancestor; IEA electronic annotation; IGI genetic interaction; ISS sequence or structural similarity

Genes annotated directly (5):
- CAALFM_C500840WA (uncharacterized protein): acts upstream of or within, IEA | involved in, IBA
- MEX67 (Mex67p): acts upstream of or within, ISS PMID:14504280
- MLP1 (Mlp1p): acts upstream of or within, IEA | involved in, IBA
- MTR2 (Mtr2p): acts upstream of or within, ISS PMID:14504280
- NPL3 (mRNA-binding protein): acts upstream of or within, IGI with SGD:S000002840 PMID:17483287; ISS PMID:17483287

Genes annotated directly: acts upstream of or within, IEA (4):
GLE2, NUP188, CAALFM_C307050WA, GCR3

Genes annotated directly: involved in, IBA (6):
- CAALFM_C204870CA (uncharacterized protein)
- NUP82 (linker nucleoporin)
- NUP84 (Nup84p)
- NUP85 (Nup85p)
- SAC3 (Sac3p)
- SUB2 (ATP-dependent RNA helicase)

Further genes annotated to more specific terms (21):
- CAALFM_C106590CA (uncharacterized protein)
- CAALFM_C111910WA (uncharacterized protein)
- CAALFM_C201220WA (linker nucleoporin)
- CAALFM_C205220CA (uncharacterized protein)
- CAALFM_C209040WA (uncharacterized protein)
- CAALFM_C301520CA (uncharacterized protein)
- CAALFM_C304590WA (RNA-binding protein)
- CAALFM_C305990CA (uncharacterized protein)
- CAALFM_C504610WA (uncharacterized protein)
- CTA2 (Cta2p)
- CTA24 (Cta24p)
- CTA26 (Cta26p)
- DBP5 (ATP-dependent RNA helicase)
- ELF1 (Elf1p)
- GBP2 (single-stranded telomeric DNA-binding/mRNA-binding protein)
- GLE1 (nucleoporin)
- KAP120 (Kap120p)
- NUP60 (FG-nucleoporin)
- SBP1 (Sbp1p)
- TLO1 (Tlo1p)
- TLO9 (Tlo9p)
